Set: high-density lipoprotein particle
Species: Homo sapiens
Database: Harmonizome dataset GO Cellular Component Annotations
Description: A lipoprotein particle with a high density (typically 1.063-1.21 g/ml) and a diameter of 5-10 nm that contains APOAs and may contain APOCs and APOE; found in blood and carries lipids from body tissues to the liver as part of the reverse cholesterol transport process. (Gene Ontology, GO_0034364)
Link: http://amigo.geneontology.org/amigo/term/GO:0034364
Set type: cellular component
Association: gene-cellular component associations from curated gene annotations
Measurement: association by literature curation

Genes (25):
- ABCA1 (ATP binding cassette subfamily A member 1)
- APOA1 (apolipoprotein A1)
- APOA2 (apolipoprotein A2)
- APOA5 (apolipoprotein A5)
- APOC1 (apolipoprotein C1)
- APOC2 (apolipoprotein C2)
- APOC3 (apolipoprotein C3)
- APOC4 (apolipoprotein C4)
- APOE (apolipoprotein E)
- APOF (apolipoprotein F)
- APOH (apolipoprotein H)
- APOL1 (apolipoprotein L1)
- APOM (apolipoprotein M)
- APOO (apolipoprotein O)
- CETP (cholesteryl ester transfer protein)
- CLU (clusterin)
- GPIHBP1 (glycosylphosphatidylinositol anchored high density lipoprotein binding protein 1)
- HDLBP (high density lipoprotein binding protein)
- HPR (haptoglobin-related protein)
- LCAT (lecithin-cholesterol acyltransferase)
- LIPC (lipase C, hepatic type)
- PON1 (paraoxonase 1)
- SAA1 (serum amyloid A1)
- SAA2 (serum amyloid A2)
- SAA4 (serum amyloid A4, constitutive)
